Organism: Gallus gallus
Source: Gene Ontology annotations
Aspect: biological process
Evidence codes: ISS sequence or structural similarity

Genes annotated directly (1):
- CTNNA2 (catenin alpha 2): involved in, ISS

Further genes annotated to more specific terms (1):
CAMK1

GO term: regulation of synapse structural plasticity
Any process that modulates the frequency, rate or extent of synapse structural plasticity. Synapse structural plasticity is a type of cytoskeletal remodeling; this remodeling is induced by stimuli that can lead to long term potentiation and it can be activity-dependent or -independent. Examples of cytoskeletal changes include the formation of new spines and increase in spine size; this can be accompanied by the insertion of greater numbers of glutamate (or other neurotransmitter) receptors into the post-synaptic membrane.
Identifier: GO:0051823
Synonyms: regulation of synaptic structural plasticity
Parent terms: is a regulation of synapse organization
Child terms with annotated genes: positive regulation of synapse structural plasticity (1)
